Organism: Mus musculus
Source: Alliance of Genome Resources disease annotations
Evidence codes: IEA electronic annotation

Associated genes (1):
- Tenm4 (teneurin transmembrane protein 4): implicated via orthology, IEA based on TENM4 (Hsa)

Disease: essential tremor 5
An essential tremor that has material basis in heterozygous mutation in the TENM4 gene on chromosome 11q14.1.
Identifier: DOID:0111432
Synonyms: ETM5; hereditary essential tremor 5; TENM4-RELATED CONDITION
Parent terms: is a autosomal dominant disease; is a essential tremor
